Transcription factor: ZNF705A (zinc finger protein 705A)
Species: Homo sapiens
Database: ChEA3 tissue library, upper GI
Content: genes co-expressed with the factor in samples of this tissue

Co-expressed genes (300):
UGT2B10, ADGRG3, PA2G4P4, SVIL2P, LRRC37A6P, AC243587.1, HMGN2P5, APBB1IP, RP4-614O4.11, CLSTN2, FCGR2B, RP11-403I13.4, PPP1R2, TTN, RBMY2CP, RBMY2DP, RPL29P23, PPP1R2P1, AC114737.3, RP11-231I13.2, CTD-2285G11.1, RP11-23J9.6, AL450992.6, WHR1B, SIGLEC22P,
AC007272.3, AC003958.1, KRT41P, RP11-84A14.6, NBPF5P, RP11-369J21.13, DPPA2P4, AP005242.1, TRGV2, RP11-69H7.2, RP11-403I13.9, RP11-141C7.5, AQP2, GPR79P, CYP4A26P, TRBV27, RP11-58C22.1, AC010642.2, ACOT6, RP11-132M7.2, CLDN34, MT1DP, DEFB109B, AC096579.13, RP11-15B24.3,
RP11-392E22.5, RP11-1036E20.7, CH17-478G19.2, RP11-885B4.2, OR5BK1P, C5orf67, SAA4, HHATL, RP11-96A1.4, IFITM4P, PFN1P10, RP3-511B24.5, ANTXRLP1, TSSK1B, PGBD4P3, CTD-2547E10.6, PDZK1P1, RP11-690I21.3, NUP210P3, OR1H1P, RP11-645C24.4, RP11-274B21.13, TUBA3E, IGKJ2, SAA2-SAA4,
RP11-702H23.2, OOSP1, TSSK2, OR7E28P, ANKRD20A17P, RP11-303G3.6, PCBP2P1, RBMY2BP, XXBAC-BPG32J3.20, IGKJ1, AC131097.4, KRTAP5-2, RP11-403P17.5, NBPF7P, AC018804.6, AGAP13P, ANTXRL, SNX18P26, RP11-73B2.6, RP11-1221G12.2, PARP4P3, CYP4F25P, TMSB4XP6, UBE2L4, RP11-55J15.2,
LDC1P, RP11-157L3.6, XXBAC-BPG181B23.6, GRIFIN, MED28P7, RP11-100G15.12, REG3G, BMS1P7, RP11-193F5.4, AC027682.1, PRSS51, BP-2171C21.2, OR8T1P, IGHGP, AC007389.1, RPL23AP1, OR6E1P, DDIT4L, RP11-236F9.2, RP11-404P21.9, RP11-495P10.10, RNF2P1, RNY4P13, TRGV1, SFTA3,
RP11-262H14.11, HCG22, MYBPC1, AC004381.8, OR52V1P, TPBGL, IMPA1P1, OR6F1, OR5BT1P, AC010547.9, SPTLC1P1, IGKJ4, BMS1P3, HPD, RP11-192N10.2, RP11-440I14.4, AC144568.4, CTD-2313N18.7, MRPS6P2, RP5-1173I20.1, UBE2L2, RP11-402G3.5, TUBA3D, SPDYE18, DUXAP8,
FAM25BP, ADAM21, GCSHP3, RP11-119F19.4, PRAC2, AP002884.2, BMS1P21, FRG2KP, RP13-210D15.9, CATSPERZ, UMOD, RP11-65N13.6, SPATA20P1, NUS1P2, RP11-12A20.11, FAM90A12, TRGV5, UBE2Q2P11, AC055876.1, CDRT15, CYP2G1P, RP11-23J9.7, PKD1L3, RP3-465N24.5, CEACAM20,
DRC11L, IGHE, TRIM17, AC073464.7, KRT18P60, ST3GAL1P1, RP11-848G14.2, AKR1C8, RAB40AL, KCNK4, TRGV3, SIGLEC6, RP11-119D9.4, RP11-402G3.3, FAM91A3P, ANKRD18CP, RP11-343C2.9, CPO, CSPG4P13, KRT37, NLRP3P1, AF001550.9, MYOT, C3orf85, OR5BA1P,
CTD-2575K13.6, CALML3, RP11-403F21.4, RP11-50E11.2, CTC-250P20.2, TRGV4, RP11-506K19.1, IGKV1D-33, RP1-172N19.1, RP13-228J13.10, GKN3P, MT1CP, VWFP1, HMGN2P27, UOX, SLC25A24P1, MAGEB17, RP11-346M5.1, ORM1, KRT18P7, HSFY2, HNRNPA1P7, FAM238A, FAM187B2P, NIPA2P1,
ZNF705EP, RP11-508N22.9, RP11-723O4.3, RBMY2AP, ENPP7P4, RP11-81A22.5, ZP3RP, YTHDF3, RP11-119J18.1, RP13-210D15.4, TP53TG3D, SYT14P1, NRN1L, XX-FW81066F1.2, AC093724.2, CACNA1S, SLC6A21P, LILRA3, EIF4BP2, VENTXP6, RBBP4P2, IGKJ3, CDRT15P1, RP5-1065J22.4, SERTM2,
AC012501.3, MYH7, DPYS, IGKV3OR2-268, ZBTB32, RNASE2, RNF126P1, FGL1, RPL23AP51, MRPL35P3, AL365273.1, LDHAL6B, RP11-613H2.1, KRT8P47, RP11-265D19.6, CTC-312O10.2, FDPSP7, IFNWP19, RPSAP65, GOLGA8M, GAPDHS, HSD3BP5, PRR13P1, RP11-551L14.8, CSPG4P5,
LY6L, CRP, CLCA3P, AC092835.2, PRSS44P, RP11-474N8.9, OR52H2P, ENPP7P3, CTD-2007N20.1, C3orf80, BLID, RP11-454P7.3, CAPN3, HCG27, RP1-172H20.4, PPP1R2P2, FAM25C, RP11-113K21.3, AC098826.5, LRRC37A15P, BPIFB9P, RP11-343C2.7, TRPV5, RP11-433C9.3, ULK4P2
